SIX5 (SIX homeobox 5) (part 3 of 3)
Homo sapiens, TFLink, small- and large-scale evidence

Targets, continued:
SOX18, GIPC2, PUM2, TIPE1, C12orf76, CKAP5, CCPG1, MRPL2, CHD1L, ELL3, DYNC1LI1, MIPEP, NGRN, RER1, FAM13B, ENOSF1, DSCAML1, DUSP6, ATP7B, ZNF438, IZUMO4, TSPAN10, TTC7A, COQ7, MTFR1L,
CCDC88B, CXXC5, CLDN1, MZF1, TMEM105, TMEM37, RPL14, TRIML2, ZNF335, CSNK1G2, SNAPC5, RAP2C, PLPP5, TSR1, NEURL4, PTPN12, QTRT2, RETSAT, ZBTB41, SPAG4, RALB, SYF2, WBP2, PCSK6, ATP13A1,
CCT5, UPF3A, PARP6, SPATA1, HSD3B7, CPS1, ALG2, ASAH1, TM4SF18, NSUN6, WAS, DDX17, DAGLB, CDK9, CDK2AP2, CEP43, NEK8, RBM17, GPRC5A, UGT1A4, CENPE, ZNF77, ZFYVE16, TSC22D4, ZNF395,
ZNF747, TSSC4, DYNC2H1, SERAC1, PHF5A, ZNF689, TENT2, HMGXB3, IRF7, TCEANC2, U2AF2, PTCD2, ENC1, PTGS2, TUFT1, HAUS7, RABGGTB, FYTTD1, TMEM209, MARS1, FIRRM, TMEM259, COMMD6, HOXB9, GRIPAP1,
AJUBA, ZNF33A, PIGC, TMEM68, RPL3, WDR77, METAP1D, MICALL2, TEDC1, NSDHL, BCL9L, RDH11, ZNF362, ARHGEF11, EIF4ENIF1, CDC42SE2, BCL6B, TNRC6A, NT5C3A, RUBCN, ZNF19, ITFG2, SRM, CLDN10, CHMP4A,
SMARCAD1, CYBA, LIPT2, TALDO1, RAP1A, TCTA, RAD23A, ATP5MK, C19orf81, ECSIT, ILKAP, EIF3G, ABCB9, NDUFAF3, ASNS, EML3, ATL3, CD72, PPIG, USP1, SMARCAL1, DCAF5, UBA5, FOXA3, TIGD5,
PIPOX, DARS1, PRDM2, PPP4R3A, ZFYVE1, PLD3, CAPRIN2, ABCB8, SKIL, BCL7C, ITIH1, ERP29, COG7, SH3BGR, IVNS1ABP, ACTR1A, WDHD1, ZNF45, UNC45A, CCAR2, TMEM205, ZNF592, TM9SF2, OSER1, YDJC,
B2M, NR1D1, FAM111B, SPTSSA, LCN12, RUSC1, CLCF1, ESF1, METTL18, FANCA, PLK3, PSMB3, DHPS, OSTF1, HCCS, IFNW1, EIF2B3, HIRIP3, SGMS1, EFCAB6, ZNF251, R3HCC1L, LRCH4, TATDN1, ZBED3,
ATP5F1A, ZNF568, PDE12, CCDC61, UBL7, CCDC66, UST, ERH, EARS2, FAM53C, FMO5, SPATA24, SHMT2, PNPLA6, USP43, AP5S1, ZNF148, MIS18BP1, SLIRP, THSD8, ZFYVE26, ZMYND19, CDV3, USP48, OLA1,
NOC3L, METTL16, GTF3C1, SKP1, MRM2, RHEBL1, PLAA, CYB5B, VWCE, MVK, RBM7, TMCC2, UACA, YEATS4, EDC4, LMNA, LMNTD2, TBC1D8B, GCN1, IRF2BP2, NDUFB5, KYNU, MSH3, BRWD1, CCDC97,
ZCWPW1, DCPH1, SETDB1, TXNRD2, GBA1, TESK1, GAS2L1, RAB5A, CHAMP1, BABAM2, TRIM65, TTLL12, DPH5, JRK, SKI, ZMYM1, ZNF226, DGAT1, GDPGP1, ZNF572, PPT2, LRRC47, TSLIG3A, CMC2, ZNF696,
GSPT2, KIF3C, MAN1A2, CDK7, PRRT3, C1orf174, RXFP1, MTMR2, KANSL1L, ARHGAP12, MOCS1, POLH, ING3, RNF166, TRABD2A, FAM228B, SASH1, TMEM8B, PSAP, MTRF1, PUF60, GLO1, FARP2, PROSER3, ZNF296,
FAM89B, CABLES2, STOML2, MTHFS, RBMX2, TRAK2, ANKRD10, ZNF326, MAPKAP1, VAMP4, GPR137C, ELMO2, SEC16B, RHEB, S100A2, CUL3, SMC1A, TMEM60, FDX2, COA5, DCTPP1, GLTP, ZNF555, ZNF302, TRIP13,
SEPTIN9, CWC25, STK35, RPL31, RPS6KA3, SLC22A16, PCIF1, STRN, NKIRAS1, SCAMP3, POC1B-GALNT4, SLC5A12, MTHFSD, IL5RA, PHLDA2, SERP1, CDC42EP1, ZBED11, CPE, ABL1, MDC1, FANCC, CASP9, MTF2, TNFSF12,
HACL1, NCAPH2, TMEM258, PRKD2, HDDC3, CSNK2A1, ZNF114, PTDSS1, SLX4IP, GADD45A, TAB3, MIMS1, SLC16A3, ATP5PB, GPR108, ZNF3, DSTN, FBXO11, SLC25A53, TANGO6, PAFAH1B3, FRMD4B, MRPL10, TRIM4, METTL5,
PEAK1, ZNF622, TMED7, GRB2, PLEKHA7, ZNHIT6, MOK, HIC1, GPATCH3, MTX1, ZFP36, STIL, ZNF501, AP2A2, LASP1, SLC17A7, VMA21, SENP5, INCA1, ACAA1, BAZ1B, MAP7D1, ARL3, TSPAN19, COX16,
PMS2, BMAL1, RARS2, OFD1, HNRNPA0, ACYP1, ZNF507, PNN, HESX1, ZNF282, HSPB9, PARP11, ZNF232, DPH3, CFAP210, ARHGEF12, SRP72, ACADVL, H2BC11, MYD88, NDUFA2, RFC4, ARFIP1, ZNHIT3, TRAV13-2,
ELOC, SP3, FTSJ1, DNAJC25, HDHD2, MYH10, PHKB, KRCC1, BPTF, NIBAN1, FANCB, WFIKKN1, EXOSC9, SQSTM1, LIX1L, UCK1, IGHMBP2, NIPSNAP3B, CHEK2, INKA1, STYK1, ZNF23, ADAT2, FOXK2, SPPL2A,
ZNF599, SEPTIN11, KAT2B, ZSCAN18, RPL17, TTC17, RO60, PKIA, UBE3D, HMGN1, ROBO1, SLAIN1, CAB39L, RBKS, TMC7, CTU1, ZNF787, STK40, NDUFC2, SLC12A9, SPCS3, ZNF18, PARP14, HEMK1, MPLKIP,
PLD1, EXOSC3, TRMT10B, UBE2G1, GGACT, GPALPP1, SLC38A6, HDAC8, ZNF219, NSMCE1, NFU1, TEFM, MCM3AP, ZCCHC7, PEX12, MRPS12, MYL6B, FSD1, IDH2, TAF9, DIO1, APPL2, SEC61B, ZNF394, RPS23,
GADD45GIP1, CPNE7, FAM3C, TFCP2, KIAA0753, ZNF785, DNAJC30, MIA3, CTSC, TEX22, DDX55, KHDC4, UBIAD1, TMEM41B, CRTC3, PGD, FNDC8, TIMCC, SEMA5B, TRAF7, TLNRD1, ATF7, BICRAL, NAGK, SWT1,
GOSR2, IRX5, MPHOSPH10, IMPDH2, UBE4B, IFT52, TBC1D32, CLIC1, SUMO2, TAB1, AAR2, C22orf39, ISCA2, HES7, VAMP8, VRTN, TRAJ6, PI4KA, CD320, POLR3D, RPL26L1, DPF3, ASXL1, TFAP4, AMMECR1,
SVBP, HAVCR2, ICAM4, ZNF233, DCP1A, TRABD, PQBP1, FRAT1, BACE1, PDRG1, TTLL5, KDELR2, ZNF841, SH2D7, TBC1D17, PEX11A, NEMP1, COPZ1, MRPL47, PPIH, TASP1, APAF1, MDN1, RNF217, BRMS1,
FKBP1A, ZMAT2, LMAN1, CEP170B, ERMP1, ZNF451, SDF2, RPP40, MTG1, MORN1, CCDC192, ZNF264, ARFIP2, ZSCAN25, HAX1, BAD, RBM4, TTBK1, TNPO2, CHD6, ALKBH1, LSM12, CFAP54, SERBP1, SUPT16H,
KLHDC3, EXO1, ZP3, PPP1R3F, IDI1, SLC17A6, DYNC2I1, ALDOA, STARD3, S100PBP, IDH3G, FYRD1, DPM1, MAPKAPK5, C9, ZRANB3, H2BC18, SLC2A4RG, WDR3, KIF16B, METTL3, GTF3C6, STK11IP, CRLS1, LAGE3,
TFEB, ASH2L, CNOT7, KGD4, ZFP82, NOP56, SPCS2, ZNF530, POLR2E, EML6, LHX1, ZNF263, OAZ2, TRAM2, NEMP2, PPM1D, THADA, TMEM39B, KDM2A, GPATCH11, KLHL24, SEZ6, ANGEL2, HLA-DPA1, MMAB,
KIFC1, ARB2A, PSCA, MTMR3, ZBTB8A, TIMM10, DIABLO, PFN2, WASHC2A, TRIP4, ENPP7, ANP32E, PMVK, C6orf120, PGLS, NUCB1, RSBN1, TSGA10, ZNF134, CNOT10, STYXL1, LSM4, C19orf44, TMPO, ANKRD33B,
SART1, CIZ1, DMAC2L, ZNF185, GIT2, GTF2E2, LIG1, HYAL3, TRNP1, DNAAF11, SEPTIN7, EIF2D, NGLY1, SLTM, TTPAL, DTX2, GLOD4, TTC27, ANKRD12, PRR13, ABHD12, DCAF17, ZNF169, SLC7A7, ANAPC5,
ID1, SERTM2, HEXIM2, SUV39H2, EIF4B, FAN1, THAP6, CREBL2, UBE2Z, SREBF1, GMCL1, TBX2, INPP5K, RPS6KC1, TRIR, STRADA, SCGB2B2, ACYP2, DR1, FBXL5, CNKSR3, ASPSCR1, ELF2, ZNF768, STAG1,
PEG10, HMOX2, TOR1AIP2, DIDO1, MYO19, FOXM1, KPNB1, SPRED2, ZNF197, GATAD2A, ACAP2, ASB1, NOP53, MCFD2, HP1BP3, ZGPAT, INTS4, CHL1, EXOSC7, RAD50, SMAD3, BORCS5, EHHADH, USPL1, RTCB,
PRAME, USP10, ATP6V1G1, MBLAC2, CFAP20, SPTSSB, TRADD, RPS13, RPS15, IL4I1, GSTO2, TAMM41, STK11, TRIM23, RFC3, FOXRED1, RPL41, AIMP2, TBC1D2B, ATP6V1F, ATP9B, PRPF40A, ARMCX6, SNX3, BBS4,
C19orf12, CDADC1, FDPS, MAP2K5, PGAP4, ULK4, HARS1, SPATA20, UMAD1, CPSF2, TENT5A, SYNGR2, OTUD7B, DUS2, AIRIM, NARF, EDEM2, SMIM26, LEPROT, PIGQ, KIF1C, RPS3A, ZC3H4, CDCA2, TRIM61,
ZFAND6, FBH1, AP4M1, LRP3, VPS4B, BMPR2, SYNJ2BP-COX16, GMEB1, EMP3, DCUN1D2, FBXW9, NKAP, CANT1, HS2ST1, KIAA1143, RPP25, RFLNA, CFAP97D1, LRRFIP2, VPS35L, ARL10, KLHL20, DRC2, SERTAD1, EFNB2,
ZSWIM3, ZNF268, QPCTL, TEX261, FLYWCH2, C3orf38, CRACR2B, ZNF66, RNF207, SNRPB, DBI, LIG4, PUS7L, IWS1, CGGBP1, ABI1, NIFK, CTSF, PANK2, NAA30, RAB1A, IZUMO1, SBK3, TRAPPC12, SF3B5,
AMMECR1L, ZC3H15, CEBPZ, RDH10, PLXNB3, HOOK2, INTS15, ZCCHC9, RNF214, DNAJC5, R3HDM2, ASPHD2, ICE2, SWI5, RPS3, RNF208, MTFR2, SPAG9, ALG9, EPG5, DUSP14, BCL6, IRS1, CASP8, SUPT20H,
CLNS1A, NIT1, DIAPH1, LMLN, ETV2, TTC31, PSMC6, DCP1B, RB1CC1, ASAP2, ANXA7, LARP4, RBMS2, MIX23, CKS2, PPP6R1, MPC1, RHPN1, NAB2, PURG, PARP15, TYMS, UQCRQ, APEX1, NASP,
AHCY, RAB40C, KIAA0319L, RPL7L1, PINLYP, APIP, SNX5, ZNF780A, ARL5B, ENKD1, SERINC3, TMEM185A, EI24, SYT3, TSPAN9, DENND4A, MYO15B, TMEM165, TMEM17, ATMIN, JUND, PFDN5, POP1, DHRS1, CEP85L,
AGPAT1, PIK3C2B, NOP14, TTYH3, MOB3A, NSA2, STXBP2, NAPB, THAP7, ACCS, ZKSCAN2, MGAT5B, TEKTIP1, TDG, NAA40, ZNF213, ABHD10, NAXD, RPGRIP1L, DCTN4, DICER1, MTRFR, NBEAL2, GSKIP, UFSP2,
ALG3, PJVK, ARHGEF6, PARP3, NDUFV1, GVQW3, IMPA1, MYO10, ZBTB34, AMPD2, ZNF146, MOSPD3, CIAO1, VIPAS39, SCO2, MTLN, MRPL27, FBXO24, NOL9, H2BC13, SH3GLB1, SCN2A, VGF, NFE2L1, POLR1B,
MEPCE, SEC61A1, FOSL1, MRPL52, HMHB1, LAMTOR3, CEACAM20, DCAF4, SNX27, PSMD11, RAD21, GPT, PXMP2, ACLY, NUDT5, TMEM143, VAPA, NELFA, GTPBP4, ANK3, CYB5R4, SMIM7, DERL1, CLASP2, NABP2,
KLF13, EIPR1, SERPINE1, GDAP1, ARL6IP6, SALL4, ZNF79, CCDC152, PDXK, BAP18, UBE2N, RCOR3, MOSPD2, CAP1, RCC2, ODF1, LUC7L3, KIFC3, ATXN7L2, SLC60A2, LTA4H, IER5, ESYT1, ZNF518A, TMEM267,
THAP1, DPP9, MRPL32, UBXN2A, NUP155, HOMER2, MRPL33, SARAF, PRMT9, PPP2R3B, F12, LRRK1, USP2, ENO3, DEPDC4, AOPEP, CALM2, AKR1A1, FAM185A, MCM5, OXR1, HSPBAP1, POLN, RFX2, TDRKH,
TUBA1B, MARCHF5, PLEKHG5, SPEF1, MTCH2, PYM1, ZNF839, SEC22C, ZMYM5, TMEM69, GARS1, KARS1, CSTF2T, BOP1, EYA3, PIK3R1, ZMIZ2, TASOR2, RPP25L, CPTP, BRAP, SLC16A5, LPIN3, CYB561D2, TRIM59,
AKR1B15, ZNF30, BRI3, NFS1, PTPRH, FASTKD4, DCP2, GTF2F1, SETD1B, COX4I1, AARS2, CLSTN3, OXLD1, FAM114A2, PTCD1, WASHC3, CEBPA, RAPGEF3, RINT1, GPANK1, TPGS1, PPP1R18, STMN3, ODC1, ZNF35,
MAP3K1, LDLRAP1, BLOC1S2, SLC52A2, PYGB, UQCC2, LCAT, IREB2, SYN1, PRRT2, MLLT1, ATXN10, WDFY2, EEF1AKMT4-ECE2, SIX2, TMEM74, ZFP1, OSTC, FAM78A, TXNDC12, MCM6, SUMO1, CLK2, ARFRP1, TMED4,
MORC3, NDUFAF2, PPME1, FAM216A, H2AZ1, KPTN, HCFC1R1, ERCC1, LIPA, CMTR1, PIGY, C22orf23, OSGIN2, N4BP2L2, CLDND2, CLK3, AKR1E2, ELOA, NDRG3, HHEX, TRIM6-TRIM34, EMC3, FOS, ZNF549, PRELID2,
LRRC46, ATP6V0A1, ZNF473, ERG28, PUS7, C15orf40, URM1, ATOH8, DCAF8, INSIG1, ANKRD46, UBR7, CDC16, MCMBP, PPP3CA, MED28, CHAF1B, ZNF33B, INTS11, FICD, ECH1, RBM15B, USP8, KMT2A, SUGP1,
RBM4B, PLEKHA4, SMIM8, CAPN10, LTAP1, NECAP2, CABLES1, ZNF710, RPUSD4, MCPH1, GOLGA3, USP36, MTRR, TSR2, UTP25, ATP8B3, CCDC71, CAMLG, ZC3H8, CNGA4, SNRNP27, EIF5, MED31, FAF1, PTOV1,
PSMD10, CNTROB, FERMT3, TP53I3, GNAI2, TEN1, C16orf95, SH2B3, DUSP1, SCAF1, APOA5, CDK11A, ATPSCKMT, ANKLE2, LMNB1, BCL7B, ZNF345, PSMA2, TXNDC15, STX4, ATF5, YIPF2, CFAP52, IGF2R, RBM34,
ZNRF2, SYCP2L, COPS4, ADM, PALB2, ATP6AP1L, PSMD9, PRCP, SLC17A8, DBP, P4HB, TRIM16L, RUSC2, ARMC5, DNAAF4, DRC9, NUP98, DEPDC5, ZNF830, AEN, TMEM208, SMG7, H2BC26, ZNF770, STAT3,
TMEM223, SPOUT1, UROD, REST, TMEM25, NIBAN3, CDK5, DCAF13, SLC25A46, MTRES1, AFTPH, ZNF410, SFSWAP, ZNF688, DHCR7, FOLR3, SLC31A2, COPS2, ZNF391, CHD3, RELL2, RBM18, ALDH18A1, SLX9, CBX8,
GNB2, STN1, C17orf75, GAST, UGCG, MFAP3, SELENOI, SEMA3B, BRAF, EXOSC4, TUBG1, STRADB, ITPA, SHROOM1, RNF215, RBSN, PARG, RBM19, MTERF2, KCNC3, CCDC8, KRT86, CRKL, CCNJ, TULP2,
ORC4, AP4B1, BRMS1L, LPXN, RFX3, BUD31, SRSF11, HSPA8, THAP2, GHR, SIN3B, LZTS2, CNNM2, FEM1A, SUFU, ESYT2, SLC66A1, BLZF1, CMSS1, ZNF513, TMCC1, GPN1, LIAT1, HSD17B4, SYNGR4,
REX1BD, SNX22, RHEX, FAM171A2, MRPL43, RIMOC1, IST1, TNPO3, TMEM145, TMEM131, ROM1, CDK5RAP3, TNFRSF10A, SCAF8, ISG20L2, SEC23IP, GNS, ARHGDIA, EIF2S3, CLUH, ZNF790, SSH3, H2BC5, NT5DC2, MMS19,
DDX19A, GRID2, SNRPA1, TSACC, ZFP30, CERT1, LAG3, RIOK3, FARSB, COA1, ATP6V0A2, ANXA11, UBE2I, CYP26B1, RRP15, C14orf93, GCC2, TSLIG1, DLAT, HSPA1L, SRSF1, FANCG, ACACA, WDR36, MNX1,
RFESD, ANKRD50, NID1, HSDL1, ARL2BP, NUTF2, DNMT1, NDUFAF8, RBBP6, SMOX, PUS1, MLF2, PITHD1, YIPF5, LNP1, H2AC12, DPM3, ZCCHC14, YWHAQ, ARPP19, UTP20, B4GALT3, PRKAG2, RARA, ALDOC,
GK5, ZNF17, SETDB2, G6PD, FKBP10, PREPL, TRIM13, LZTFL1, HOXC4, MINPP1, DYM, SMIM13, COX7C, MOB4, NOL6, HOXC5, MRPS18A, LEPR, TGS1, MYCBP2, PREB, TMEM38A, NUFIP1, SLIT3, MAP3K4,
NSD1, TEP1, NR1D2, CFAP43, PARP16, DENND3, ZFHX2, PLEKHG2, ENTPD6, RNFT1, TIPRL, MANBAL, EME1, TUBA4A, COX5A, LRTOMT, TAX1BP1, CEP250, ALG1, VARS1, CPEB4, XPNPEP1, KCTD14, TMEM117, FAU,
ATP6V1D, SPIDR, CDC42EP2, GPS1, BMERB1, OXCT1, PIAS1, HEATR1, PARL, PPRC1, CCDC88C, TLR1, RTN2, ZNF84, PLCB3, MUTYH, SHKBP1, ZNF614, NUP43, ARFGAP1, WDR82, MMACHC, SSNA1, WDR37, OSBPL8,
MED13, NR2C1, GALNT10, MRPS7, TMEM242, C1orf232, ATE1, ZNF579, EHBP1L1, RMDN3, MAOA, PMS1, BRD7, CEP68, BRICD5, NUP153, PTGES3, IPO9, HBS1L, PIERCE2, GPATCH8, EIF6, NAA35, CDC20, SPATA6,
NDRG1, APBA3, NCBP1, ACADSB, EEF1E1-BLOC1S5, HENMT1, KLHL27, MATR3, OTUD3, UBXN6, RACK1, LIN54, RPL4, TRMT112, RAMAC, OTUD1, PRKACA, CLCN6, L3HYPDH, ITSN2, BCL2L13, MRFAP1, RSPH6A, HCFC2, APLF,
NUAK2, MRPS14, YY1, SAFB2, NKTR, WNK3, TMUB2, RNF122, ZC3HAV1, SLC25A4, ATAD2, EXTL2, SAC3D1, ACOX1, MED22, PDSS1, RPL38, SLC7A5, BLOC1S1, ANKRD13D, NAGPA, TBCCD1, NAT1, HERC4, ACTR3B,
SLFN11, CDC42BPB, PLSCR3, DYNC2I2, KMT2D, FGD6, DOCK4, NDUFB7, ATN1, UCKL1, SELENOH, ACVR1, PIP4P1, IFFO1, CINP, RPL3L, PDPK1, PCBP1, BSG, TYW1B, KLHL11, NAA80, NRBP1, MAP2K2, WDR48,
MTERF1, PTAR1, ADGRF3, ZSCAN32, CHKA, MPPE1, CRBN, BYSL, PARPBP, SAR1A, CAPN15, HSPA5, CCDC163, GPR141, NR2C2AP, MRPS25, AFG2A, CWC15, DHX57, RDH14, SETX, CRTC2, GLCE, INTS13, FTL,
GPD2, FADS1, COQ4, EIF3I, CD68, SLC39A7, STMP1, SUGP2, RAG1, IGFBP4, TULP4, ZNF639, LRRC28, ALKBH4, KRABD3, NEU1, REPS1, CEBPZOS, CCDC43, RPS7, PLD2, FCF1, HJV, ARHGEF1, BZW2,
FITM2, AKAP1, DTWD1, NDUFA5, COG3, SEC14L1, CCZ1, FAM43B, PEX10, DAB1, PNISR, CETN2, FDFT1, AFG2B, CACNA1S, RTL10, ODAD1, DPY19L4, TNKS2, YIF1B, CNNM3, ITGB2, EIF2B2, AMBRA1, MYOF,
RNF139, DNAH7, RASD1, TBCB, UBE2D2, MVB12A, HEATR5A, RWDD1, SLC30A9, POLR1D, SF3B3, SYNE4, POLQ, ADAP2, BRD9, HADHA, HGH1, SLC35E2B, NOP16, CDCA4, ZNF565, ZNF284, SPMIP4, RAB3A, AMY2A,
AXIN2, CCDC91, GEMIN8, HDLBP, PPP4R2, MROH8, DIMT1, ZAR1L, DBT, DNAJC11, PWWP3A, CDT1, ZNF408, CCDC126, ZNF503, HSD17B14, WFDC3, LIN7B, MEF2B, COG2, CSTB, TOLLIP, ANKUB1, MUC5AC, EN2,
CIRBP, ISCU, ASB6, CALR3, RAB11A, FAM168A, RPS27A, DDRGK1, NHP2, SNRNP200, SETD3, CDC25C, MRPL49, LYAR, DECR1, POLA1, NDUFB3, CRIP1, CASTOR2, PCBP2, PHF20L1, DCLRE1B, ZNF783, ARFGAP3, ZBED5,
HIPK1, CNPY2, MGAT5, TLE3, PRPF31, ZNF764, SLC39A10, HBP1, ACOX3, PRKN, DERL2, RBAK, PSMG2, GGCT, SMPD3, TTLL9, UIMC1, DNAJB9, EMC1, PLEKHH2, ADAM15, SCYL2, LYRM2, RABEPK, BORCS8,
H2BC12, LIPT1, CA11, PIGM, SMARCE1, BCORL1, GLMP, CEP192, FHAD1, ALDH3A2, CLK1, KCTD3, VDAC2, SLCO4A1, SNRPB2, UBR1, RALA, SAMTOR, CCT6B, AGBL3, CCDC93, EEFSEC, MDM4, CASKIN2, CC2D1A,
IPMK, IL6ST, FBXL12, MED17, GTPBP6, ZDHHC14, CACUL1, BCAT2, RUSF1, DEAF1, RNGTT, SGK1, CHEK1, OTUD5, RRN3, ZSCAN22, VPS4A, ANKRD54, NDUFV3, ZSWIM9, MAP3K12, ELAVL1, HAGH, THAP12, RANBP6,
RGS1, LATS2, METTL25, RRP12, IL11, PPP1CC, N4BP3, SLC36A1, ELK3, MRPS35, GANC, RNF14, EXOC3, KIF23, IMP4, RETREG3, ATG4A, UCHL3, BST2, IQCK, POGZ, GIN1, NR2F6, USP9X, EGR1,
PIDD1, CHCHD4, NUCLEOLIN, PPP2R5E, MTIF3, SNRPA, ZMAT5, UBE2A, RHOQ, CRIPAK, SLC29A2, SRSF9, MUC1, ECHDC1, ALKBH3, MIEF2, SERPINI1, MAP3K8, PGM2, NCOA2, CD70, HAUS1, GALNT7, NCAPG, FAM168B,
LRPPRC, FBLN1, LEMD3, FRAS1, SYNC, PDCD10, PAM16, HYKK, ANAPC2, FAM8A1, GET3, OAZ1, INTS5, ZNF781, MAP4K1, MRPL22, KBTBD8, CDC42SE1, HSPE1, PTS, ATG12, MYNN, TCP1, SENP6, ARHGEF37,
GOPC, ARL1, GSPT1, SIRT3, ENTR1, PRTFDC1, APPL1, C11orf65, ZC2HC1C, CPAP, PFKL, UTP6, RBM27, NACA, TMEM115, CFAP77, RAD51C, FBXL17, PSMB1, AGK, MRPL48, C19orf33, ABHD2, HMG20B, HNRNPLL,
ZFP14, MRRF, AUH, GNAI3, RHOC, ENTREP3, PHOSPHO2, LATS1, CDNF, RAPGEF6, CCDC7, ARF3, SLC30A5, VPS51, RAB5C, UTP3, CARF, SLC25A22, PAXIP1, NOC2L, CIRSR, PINX1, THOC5, RUVBL2, SPRYD4,
ANTKMT, ADSL, SDHD, MAMDC4, PPIA, EMSY, RAC3, PTPRK, ALKBH2, RNF103, MFAP1, KIF5B, MAPK14, DCUN1D3, TMA7, PHF21A, TMEM109, MRPL20, DARS2, KLHL23, RRAS, EPB41L2, VPS29, TMEM9B, SLMAP,
RALBP1, UBE2M, GPR160, U2SURP, SLPI, RPSA, LIN9, PRICKLE3, MED24, CHUK, FAF2, TIGAR, KDM4B, RBM10, GZF1, TRAM1, CD55, OXSR1, GALNT4, BRCA1, MED7, FAM120AOS, TAF1A, TMEM179B, FGFR4,
WDR26, NAPRT, RPN1, FAM162A, ZNF558, OCIAD1, SCYL3, CENPC, ZNF189, EIF3E, RRP1, MTREX, DHX29, HMGCR, FBXO8, CCDC146, LRIF1, CHST7, C17orf100, MINDY2, ZNF616, MRPS31, C2CD3, RBM25, ARPC1B,
ANKRD40, SDAD1, PSME3, ATR, RANBP2, ZNF286B, LARP7, SRPRA, PIEZO1, CENPS, TM2D1, RRP8, ZNF121, DDX54, TRAF6, BCAP29, SLC25A45, KIFAP3, ZFYVE21, SPACA9, MAST4, C2orf42, PAPSS1, HSPE1-MOB4, CD86,
PFN1, TUFM, NAA50, RHOH, PIP4K2B, ACBD3, RAVER1, ZIK1, SLC20A2, RPP14, SMCR8, MLST8, TPBG, CFAP57, C5orf15, TRMT2A, C19orf47, RPL28, NXN, ORAI1, KLHL7, EFEMP2, KIF3B, RHOB, UBE2H,
PAFAH1B2, TENT4B, ZBED4, ACADM, MAN1C1, TIMM21, TAF1D, POLE, ZNF324, ARL4D, DRG1, CLPTM1L, CEP164, NDST2, BLMH, ZFAND2B, SEC63, TBK1, RAC1, PYCR2, SEPSECS, UBN2, TTC5, SUPV3L1, TRPC4AP,
CLCN2, TRIB1, TRERF1, PYROXD1, CPLANE2, METTL1, CBX6, APOM, JTB, VPS18, TOM1L2, CCNT1, UNKL, INTS7, ERAP1, IMP3, NR3C1, FAM163B, EBF1, COPA, TRIM37, STXBP1, GABRB3, KHDRBS1, TRIM66,
EBAG9, LGMN, TMEM50B, DBF4, ZNF358, FOSL2, RMND1, RSRP1, PBRM1, CUEDC2, CCND1, MORN5, LACTB2, CELSR3, RPP30, YTHDF1, AHDC1, SKIDA1, MEF2D, ZNF383, NENF, CDCA5, PDE7A, TXNL1, CSRP1,
ARPC4-TTLL3, SFPQ, WDSUB1, DDX5, ZNF384, APH1A, NUDT15, KATNB1, HSBP1, SKIC3, ZNF221, PDLIM7, THOC6, STX10, ATF6, KMT2C, RABL6, ERI3, EGLN2, CD53, SPDYC, RSPRY1, NSUN3, MIA2, DLL1,
HPX, RIC8A, PTPN1, MTOR, CLIP1, H2AZ2, SLC9A6, ZNF629, SLC7A6OS, ANKRD26, XKR9, RRM1, DPAGT1, TMEM182, MBD6, MXD3, CACNB3, NMNAT1, PLA2G15, NFKB2, SGO1, TEAD1, MRPL35, S1PR5, TPP2,
BRCA2, TBC1D22A, WDR45, MYO1E, CLDN12, BAIAP2, GFER, CHRNE, CIMIP5, GGA1, DLG4, TONSL, ZNF426, ZNF615, ATG101, FADD, FEM1B, PPIL6, TMOD3, GAN, DDIAS, DUSP3, IPO13, NME3, ERICH6,
WDR45B, TNPO1, FEN1, CLEC16A, CTU2, CYB561A3, UBE2S, NICN1, ALPK1, VPS26A, SZT2, TET3, ZNF280C, FAHD1, ACP6, ZNF404, SLC1A5, ZNF775, SENP1, RPL36A, CCDC174, NKAIN4, WEE1, MTHFR, CERK,
SF3A2, GABPB1, CAPRIN1, PPP1R21, TBL3, CTNNBL1, TMEM167A, TRDMT1, SMG5, CHRND, PSMB2, ZNF8, SCAI, CFAP74, LCA5L, ARHGAP28, PLEKHB1, LAS1L, UROS, FAM174A, NDOR1, CEP76, CENPQ, KCTD21, WDR33,
TMEM91, SOCS7, PEX16, LYRM1, BSCL2, PLEKHM3, ARHGAP11B, PPP5D1P, COMMD9, ANO8, DHX38, ATP6V1G2, ZNF230, RANBP1, SLC35C1, ADISSP, RABAC1, RPS5, IQGAP1, WIPF2, GPSM3, FAM174B, KRTCAP2, ZNF154, PDF,
PSME4, CCNG2, GPATCH2, PATL1, PRC1, POLR3B, MYCBPAP, BRD2, PDK2, HERPUD1, CFAP61, MROH6, ZNRD2, FUZ, ZNF667, SMARCC1, CYP2S1, HACD2, ABTB2, NRL, ITPR1, RANBP10, FKTN, INTS10, VAMP3,
WDR75, ARF1, RAB2B, STK25, NIF3L1, SLC22A5, ZRANB2, EIF2AK2, TGDS, POLA2, HRH1, MED19, DALRD3, RPL11, RPL21, COQ3, DNAI4, NCSTN, TTC13, TMEM160, CYP1A1, UBE2J1, PRR3, POLRMT, GABARAP,
C21orf58, OSMR, RUNDC1, FAM184A, AP3M2, CIP2A, TAF5L, MZT1, CD33, TMEM161A, DDX47, DAZAP2, QRSL1, ETF1, ZNF862, PCNX4, RAP1GDS1, ISG20, GOLGA2, APTX, SETMAR, KLHDC10, NCK1, METTL17, ZNF800,
KLHL28, VPS33A, NOL8, HNRNPF, GPBP1L1, PDS5B, ELOVL1, HECTD1, TRAPPC2B, RAB34, TOP3A, IMMP1L, RNMT, PTRHD1, SMC3, POLK, HTR4, RXYLT1, CD151, PHTF2, RNF227, SYVN1, YLPM1, RWDD3, ZNF529,
SETD9, DNAJC24, ASTE1, CHRNB2, SRPRB, MTERF3, PGM2L1, GRK4, KRT10, ST3GAL3, HLA-DOA, NOSIP, USP37, ZMYND12, ZFP37, GRK6, PIM1, TAFAZZIN, RHOBTB3, CETN3, CNOT1, TSC22D2, POLDIP3, CEP57L1, THOC3,
ZNFX1, PCNP, CAPN14, RNF115, TMEM41A, RGMB, GNG5, MFN2, PKN1, AIFM1, ZBBX, EFHC1, SEC61A2, SLC25A12, CTSA, CTNNB1, ZHX1-C8orf76, PPP1R10, ODAD4, TTF1, NCOA4, E2F6, CHRAC1, ABCD1, HMGXB4,
PRRT1, RPS10-NUDT3, MAPKAPK3, TMEM102, ABCC1, PPP5C, ALDH16A1, AP5M1, TOR1A, BCKDK, DKK1, C2orf68, ZNF740, NUDT19, METTL9, MON1A, HNRNPU, SOCS4, SNAPC2, NBPF1, HNRNPK, ZNF618, VPS72, ARPC5, TMEM101,
MFSD1, SLU7, TAPBPL, SURF2, POLR1F, PPP2CA, UPK2, ARID4B, CTDNEP1, CHCHD6, RAD23B, IQSEC2, SLC39A1, STK10, PIP5K1A, ZNF619, FOXP4, GPBP1, FAM135A, RPL18A, ZNF337, PISD, RPAP2, AP2A1, SIAH2,
WAC, LSG1, LENG1, LSM14B, MIER2, HAS2, PCBD2, CUL4B, ACTN4, CYC1, ZNF182, TCF19, TP53INP1, SMG6, DNAJC14, ALDH3B1, SNX18, NR2F1, EIF3L, NHS, ATP5F1B, RPP21, ZNF865, CPSF7, MYC,
GOLGB1, SERPINB5, MYO5C, GPN2, RAD9A, STX16-NPEPL1, PANO1, EXO5, NPW, PMAIP1, SLC2A8, KCNK5, MACO1, MYL12A, TCERG1, AVPR1A, SELENOT, GMEB2, RNF141, RAD18, NCDN, UQCC6, ZNF571, SMNDC1, FSCN1,
AZIN1, PAM, EFCAB8, MSANTD2, DKKL1, DDX56, CHN1, HDHD5, GXYLT1, PDCD11, AAK1, SUPT5H, GOLM2, RABIF, ERMARD, UBLCP1, FBXW2, ABHD11, ATP5MF-PTCD1, DPCD, PRR19, CCL5, MBIP, CCDC157, ATRAID,
ZNF10, YKT6, GLI1, MCUB, ZNF606, TPRN, TARDBP, SRSF4, NOXO1, ZNF628, NVL, ATF7IP, ASH1L, ZSCAN21, SCIN, LGALS1, EFHD1, CRTAP, RBM45, MAP2K6, CIB1, LBHD1, LRRC37A3, SPPL3, TCF3,
NAT14, VRK3, MID1IP1, CDC37, C1orf74, PARP2, PCF11, TZMP1, SSX1, SH3BGRL2, GOT2, ZNF32, PSPH, CENPH, TAF2, AHSA1, PET100, UPK3BL1, YY1AP1, TCP11L2, ANKMY2, SSB, EFNA1, ENOX2, KIAA0232,
ETAA1, NTAN1, SOX12, SMYD5, TIMM29, RRP36, ZNF658, ERN1, ZC3H3, ZDHHC4, GNAS, C20orf96, PPM1G, AGTRAP, ZNF331, CAMK2D, YJU2B, CCDC86, POLR3G, GCC1, SLC38A10, ZBTB7A, MRPS24, ATP6V0C, CHFR,
REEP4, SLC38A9, TRMU, MLX, APEH, ERCC2, TOR2A, ABHD14B, DNAJA2, EPOR, C5AR1, GALNS, POMGNT2, RAB13, UMPS, UGP2, MGME1, HACL2, SLC75A1, COMMD2, MNS1, CNPY3, COPE, ZNF117, KDM8,
PCYOX1L, SPATA33, KATNBL1, LAMP1, L2HGDH, RALGAPA2, PSENEN, ATP5MC2, RFX5, SBNO1, B3GALT4, ARL6IP1, RBBP4, TUBB, MRE11, TEX30, CSAD, PPP2R5A, CWC27, ZNF416, MAP1A, USP54, PRKAB2, HYAL2, OGA,
IBTK, SH2B1, PTEN, L3MBTL1, NUMA1, STIM2, LNX2, PAAT, ZNF329, SRP54, LAPTM4A, SLC16A13, ART3, PDLIM5, NHLRC2, RRP9, M6PR, ZSCAN12, NAP1L4, TLE6, GLIS2, YAE1, POLR3K, PLD6, SMYD2,
GPKOW, CALR, CP, CDK10, SIRAL1, TDO2, SH2D6, ACBD6, FAM110A, SRA1, ZNF506, FAM229B, PEX39, ZNF180, COMMD4, ZNF385A, YRDC, ZHX1, GRWD1, TGIF1, GATB, PPP1R14A, SPTY2D1, GDF15, LRRC23,
CD300LG, CALM3, BRF2, SNRPD1, WDFY1, PSMB4, BCL10, HLA-DMA, CZIB, AP4E1, ATG5, DUS3L, TMEM9, SPDL1, SRBD1, PURA, NDE1, TADA1, ASPHD1, BCAM, SUCO, ESD, PER1, VAC14, RSRC2,
HILPDA, CYBC1, ISM2, KIAA0586, AGO3, PACRG, ZNF891, SLC2A1, MYO3B, NPLOC4, POM121C, GMPR2, ZNF449, PPIP5K2, RPAIN, DDX49, SRSF3, INCENP, TMEM250, TFPT, G3BP1, MTM1, SUOX, ETFDH, GEMIN7,
METTL2B, SNX9, HASPIN, DERPC, TEX2, VASP, NUP107, H2AC11, NPM3, DCAF11, ZNF526, NUAK1, RPN2, CCNA2, ANKS1A, RFX7, PRKCE, ZDHHC12, LY6G5C, NCOR2, DPP8, MRPS30, FGF23, ZNF132, PELI1,
MON1B, ASB3, PPP1R11, HMBS, SMIM12, EIF3H, TXNDC9, HUWE1, HACE1, NUP85, ZC3H18, MAP3K7, SESN2, SLC17A5, STUB1, RAB40B, IRAK4, TMF1, RPA1, TNS2, ERLIN1, DEDD, PLCL1, LLGL1, FRA10AC1,
CCNY, SPAG16, ACAD10, TMEM67, POLR2J2, MRPS17, CLINT1, WASF2, RGS5, SLC25A27, DCAF15, GNL3L, SWSAP1, XPO6, PTGES3L, GTSE1, COMMD5, AZIN2, ACAD8, FASN, CT62, LSR, USP15, LCLAT1, SON,
TENT4A, C9orf85, MASTL, LGALS8, CFAP46, MRPL18, INO80E, TYMP, ZNF16, L3MBTL2, MRPL51, MBD5, C9orf72, CAND1, ZFYVE28, FAM227A, TRAPPC4, POLG2, SMAD6, SETD5, NIPBL, SYNGR3, SMUG1, ISY1, CTDP1,
METTL8, APOBR, CAV1, ZFPL1, CLTA, RAD51AP1, IDH3B
